ifnar1
Homo sapiens, Harmonizome dataset GeneRIF Biological Term Annotations

interferon (alpha, beta and omega) receptor 1. The protein encoded by this gene is a type I membrane protein that forms one of the two chains of a receptor for interferons alpha and beta. Binding and activation of the receptor stimulates Janus protein kinases, which in turn phosphorylate several proteins, including STAT1 and STAT2. The encoded protein also functions as an antiviral factor. [provided by RefSeq, Jul 2008] (NCBI Entrez Gene Database, 3454)

Set type: biological term
Association: gene-biological term associations from literature-supported statements describing functions of genes
Measurement: association by literature curation

Genes (19):
- CLC (Charcot-Leyden crystal galectin)
- CSNK1A1 (casein kinase 1 alpha 1)
- IFNA1 (interferon alpha 1)
- IFNA2 (interferon alpha 2)
- IFNA8 (interferon alpha 8)
- IFNAR1 (interferon alpha and beta receptor subunit 1)
- IFNAR2 (interferon alpha and beta receptor subunit 2)
- IFNB1 (interferon beta 1)
- JAK1 (Janus kinase 1)
- MIR1231 (microRNA 1231)
- PRKD2 (protein kinase D2)
- PTPN1 (protein tyrosine phosphatase non-receptor type 1)
- SOCS1 (suppressor of cytokine signaling 1)
- SOCS3 (suppressor of cytokine signaling 3)
- STAT1 (signal transducer and activator of transcription 1)
- STAT2 (signal transducer and activator of transcription 2)
- TRAF2 (TNF receptor associated factor 2)
- TYK2 (tyrosine kinase 2)
- VEGFA (vascular endothelial growth factor A)
